hydrolase activity, acting on carbon-nitrogen (but not peptide) bonds
Candida tropicalis MYA-3404, Gene Ontology annotations

Catalysis of the hydrolysis of any carbon-nitrogen bond, C-N, with the exception of peptide bonds.

Identifier: GO:0016810
Parent terms: is a hydrolase activity
Child terms with annotated genes: hydrolase activity, acting on carbon-nitrogen (but not peptide) bonds, in linear amides (15); hydrolase activity, acting on carbon-nitrogen (but not peptide) bonds, in cyclic amides (3); hydrolase activity, acting on carbon-nitrogen (but not peptide) bonds, in linear amidines (6); hydrolase activity, acting on carbon-nitrogen (but not peptide) bonds, in cyclic amidines (8); deaminase activity (6)
Aspect: molecular function
Evidence codes: IEA electronic annotation

Genes annotated directly: enables, IEA (7):
- CDA2 (chitin deacetylase)
- CTRG_01209 (amidase)
- CTRG_01244 (glutamine-dependent NAD(+) synthetase)
- DAC1 (Dac1p)
- DAL1 (allantoinase)
- NIT2 (putative hydrolase)
- NIT3 (putative hydrolase)

Further genes annotated to more specific terms (31):
- DUR1,2 (bifunctional urea carboxylase/allophanate hydrolase)
- CTRG_01131 (allantoicase)
- CTRG_03939 (putative amidase)
- FCA1 (cytosine deaminase)
- CTRG_01184 (AMP deaminase)
- YDC1 (alkaline dihydroceramidase)
- CTRG_02326 (agmatinase)
- CAR1 (arginase)
- CTRG_04984 (uncharacterized protein)
- CTRG_04898 (guanine deaminase)
- CTRG_01990 (uncharacterized protein)
- HOS2 (histone deacetylase)
- CTRG_02387 (uncharacterized protein)
- HIS4 (trifunctional histidinol dehydrogenase/phosphoribosyl-AMP cyclohydrolase/phosphoribosyl-ATP diphosphatase)
- CTRG_02328 (agmatinase)
- RIB1 (GTP cyclohydrolase II)
- CTRG_01840 (uncharacterized protein)
- NAG1 (Nag1p)
- CTRG_04986 (uncharacterized protein)
- CTRG_02870 (uncharacterized protein)
- AAH1 (adenine deaminase)
- CTRG_00037 (uncharacterized protein)
- URA4 (dihydroorotase)
- HST2 (histone deacetylase)
- CTRG_00273 (ureidoglycolate hydrolase)
- ADE17 (bifunctional phosphoribosylaminoimidazolecarboxamide formyltransferase/IMP cyclohydrolase)
- CTRG_06075 (GTP cyclohydrolase I)
- PNC1 (nicotinamidase)
- CTRG_05830 (asparaginase)
- CTRG_04943 (tRNA-specific adenosine deaminase)
- HST1 (histone deacetylase)
